Organism: Rattus norvegicus
Source: Gene Ontology annotations
Aspect: biological process
Evidence codes: IBA biological aspect of ancestor; IDA direct assay; IEA electronic annotation; IEP expression pattern; ISO sequence orthology; ISS sequence or structural similarity

Genes annotated directly (18):
- Crnkl1 (crooked neck pre-mRNA splicing factor 1): involved in, IEP PMID:12801913
- Dlg1 (discs large MAGUK scaffold protein 1): involved in, IDA PMID:14597197
- Eef2 (eukaryotic translation elongation factor 2): involved in, IEP PMID:19625250
- Eef2k (eukaryotic elongation factor-2 kinase): involved in, IEP PMID:19625250
- Eif4a3 (eukaryotic translation initiation factor 4A3): involved in, IEP PMID:17632064
- Gad2 (glutamate decarboxylase 2): involved in, IEP PMID:25852071
- Gria1 (glutamate ionotropic receptor AMPA type subunit 1): involved in, IDA PMID:14597197; IDA PMID:23460828; IEP PMID:24712995
- Gria2 (glutamate ionotropic receptor AMPA type subunit 2): involved in, IDA PMID:14597197; IDA PMID:23460828; IEP PMID:24712995
- Grip1 (glutamate receptor interacting protein 1): involved in, IDA PMID:14597197; IDA PMID:23460828
- Irs1 (insulin receptor substrate 1): involved in, IEP PMID:17467122
- Nfkb1 (nuclear factor kappa B subunit 1): involved in, IDA PMID:11520908
- Nrg1 (neuregulin 1): involved in, IEP PMID:25913151; IEP PMID:26043693
- Ntrk2 (neurotrophic receptor tyrosine kinase 2): involved in, IEP PMID:21958434; IBA
- Pdpk1 (3-phosphoinositide dependent protein kinase-1): involved in, IEP PMID:18971483
- Sh3gl2 (SH3 domain containing GRB2 like 2, endophilin A1): involved in, ISS; ISO
- Tmem108 (transmembrane protein 108): involved in, IEA; ISO
- Ube3a (ubiquitin protein ligase E3A): involved in, IEP PMID:25867122
- Wasf1 (WASP family member 1): involved in, ISS; IEA; ISO

GO term: cellular response to brain-derived neurotrophic factor stimulus
A process that results in a change in state or activity of a cell (in terms of movement, secretion, enzyme production, gene expression, etc.) as a result of a brain-derived neurotrophic factor stimulus.
Identifier: GO:1990416
Synonyms: cellular response to BDNF stimulus
Parent terms: is a cellular response to nerve growth factor stimulus
